# small endolymphatic duct

Organism: Mus musculus (genes given as human orthologs)
Source: Harmonizome dataset MPO Gene-Phenotype Associations
Set type: phenotype
Association: gene-phenotype associations from phenotyping studies of knockout mice
Measurement: association by various assays depending on phenotype

reduced size of the small membranous canal which connects with both saccule and utricle of the membranous labyrinth, passes through the aqueduct of vestibule, and terminates in the endolymphatic sac (Mammalian Phenotype Ontology, MP_0008066)

Genes (7):
- DLX5 (distal-less homeobox 5)
- EFNB2 (ephrin B2)
- EYA1 (EYA transcriptional coactivator and phosphatase 1)
- FGF3 (fibroblast growth factor 3)
- PAX2 (paired box 2)
- PAX3 (paired box 3)
- SIX1 (SIX homeobox 1)

Link: http://www.informatics.jax.org/searches/Phat.cgi?id=MP:0008066
